lytic vacuole (GO:0000323)
Mus musculus, miEAA, GO Annotations indirect mature

microRNAs (5):
mmu-miR-351-5p, mmu-miR-125a-5p, mmu-miR-3110-5p, mmu-miR-346-5p, mmu-miR-5125
